ADGRE5
Homo sapiens, miEAA, miRTarBase mature

microRNAs (17):
- hsa-miR-126-3p
- hsa-miR-1321
- hsa-miR-16-5p
- hsa-miR-2392
- hsa-miR-26b-5p
- hsa-miR-3134
- hsa-miR-3165
- hsa-miR-3605-5p
- hsa-miR-4739
- hsa-miR-4756-5p
- hsa-miR-484
- hsa-miR-5586-3p
- hsa-miR-6880-5p
- hsa-miR-6894-5p
- hsa-miR-7106-5p
- hsa-miR-7515
- hsa-miR-8071
